GO0046934 phosphatidylinositol 4 5 bisphosphate 3 kinase activity
Homo sapiens, miEAA, miRWalk GO mature

microRNAs (7):
- hsa-miR-10b-5p
- hsa-miR-148b-3p
- hsa-miR-17-5p
- hsa-miR-26b-5p
- hsa-miR-30a-5p
- hsa-miR-335-5p
- hsa-miR-7-5p
